DNA recombinase auxiliary factor complex
Arabidopsis thaliana, Gene Ontology annotations

A protein complex that binds to a recombinase and incrseases its activity.

Identifier: GO:0120231
Synonyms: DNA recombinase accessory factor complex; DNA recombinase activator complex
Parent terms: is a enzyme activator complex
Aspect: cellular component
Evidence codes: IBA biological aspect of ancestor

Genes annotated directly (1):
- AHP2: part of, IBA
